# GABAergic Neuron CL0000617

Organism: Homo sapiens
Source: Enrichr library Azimuth Cell Types 2021
Set type: marker genes of a cell type
Resource: https://azimuth.hubmapconsortium.org/

Genes (10):
- MAF (MAF bZIP transcription factor)
- GAD2 (glutamate decarboxylase 2)
- TCF4 (transcription factor 4)
- NHS (NHS actin remodeling regulator)
- SLC6A1 (solute carrier family 6 member 1)
- KCNC2 (potassium voltage-gated channel subfamily C member 2)
- GAD1 (glutamate decarboxylase 1)
- GRIP1 (glutamate receptor interacting protein 1)
- RBMS3 (RNA binding motif single stranded interacting protein 3)
- KAZN (kazrin, periplakin interacting protein)
